Organism: Rattus norvegicus
Source: miEAA, Published expressed tissue mature

microRNAs (260):
rno-miR-1-5p, rno-miR-2985, rno-miR-455-5p, rno-miR-130b-5p, rno-miR-16-5p, rno-miR-202-3p, rno-miR-455-3p, rno-miR-92b-3p, rno-miR-184, rno-miR-449a-5p, rno-miR-10b-5p, rno-miR-29a-5p, rno-miR-674-3p, rno-miR-138-5p, rno-miR-130a-3p, rno-miR-33-3p, rno-miR-327, rno-miR-134-5p, rno-miR-136-3p, rno-miR-152-3p, rno-miR-494-3p, rno-miR-146a-5p, rno-miR-7a-1-3p, rno-miR-29c-3p, rno-miR-361-5p,
rno-miR-143-3p, rno-miR-582-3p, rno-miR-196c-3p, rno-miR-193a-3p, rno-miR-324-5p, rno-miR-181c-5p, rno-miR-17-5p, rno-miR-32-5p, rno-miR-125a-3p, rno-miR-26b-3p, rno-miR-487b-3p, rno-miR-30d-5p, rno-miR-27a-3p, rno-miR-15b-3p, rno-miR-103-3p, rno-miR-667-3p, rno-miR-324-3p, rno-miR-98-5p, rno-miR-24-2-5p, rno-miR-582-5p, rno-miR-183-5p, rno-miR-652-5p, rno-miR-126a-3p, rno-miR-146b-5p, rno-miR-129-2-3p,
rno-miR-375-3p, rno-miR-101a-3p, rno-miR-331-3p, rno-miR-342-3p, rno-miR-181a-5p, rno-miR-199a-5p, rno-miR-30b-5p, rno-miR-125b-5p, rno-miR-139-3p, rno-miR-190a-3p, rno-miR-483-3p, rno-miR-3085, rno-miR-181a-1-3p, rno-miR-298-5p, rno-miR-664-3p, rno-miR-24-3p, rno-miR-1224, rno-miR-678, rno-miR-1949, rno-miR-30d-3p, rno-miR-23a-3p, rno-miR-505-3p, rno-miR-223-3p, rno-miR-30a-5p, rno-miR-301a-3p,
rno-miR-19b-3p, rno-miR-30b-3p, rno-miR-140-3p, rno-miR-664-1-5p, rno-miR-500-3p, rno-miR-96-5p, rno-miR-378a-3p, rno-miR-128-3p, rno-miR-211-3p, rno-miR-139-5p, rno-miR-322-5p, rno-miR-200a-5p, rno-miR-369-3p, rno-miR-874-3p, rno-miR-376b-3p, rno-miR-100-5p, rno-miR-208a-5p, rno-miR-150-3p, rno-miR-423-5p, rno-miR-192-5p, rno-miR-328a-3p, rno-miR-133c, rno-miR-466b-2-3p, rno-miR-200b-3p, rno-miR-499-5p,
rno-miR-30e-3p, rno-miR-18a-5p, rno-miR-129-1-3p, rno-miR-126a-5p, rno-miR-196c-5p, rno-miR-362-5p, rno-miR-338-3p, rno-miR-23a-5p, rno-let-7a-1-3p, rno-miR-7b, rno-miR-20b-5p, rno-miR-378a-5p, rno-miR-219a-5p, rno-miR-320-3p, rno-miR-21-3p, rno-miR-300-5p, rno-miR-702-3p, rno-miR-451-5p, rno-miR-292-5p, rno-miR-181b-5p, rno-miR-532-5p, rno-miR-101b-3p, rno-miR-370-3p, rno-miR-210-3p, rno-miR-29c-5p,
rno-miR-33-5p, rno-miR-1188-3p, rno-miR-429, rno-miR-203a-3p, rno-miR-154-5p, rno-miR-130b-3p, rno-miR-135b-5p, rno-miR-19a-3p, rno-miR-872-5p, rno-miR-26b-5p, rno-miR-770-3p, rno-miR-340-3p, rno-miR-192-3p, rno-miR-652-3p, rno-miR-10a-5p, rno-miR-352, rno-miR-99b-5p, rno-miR-181d-5p, rno-miR-30c-5p, rno-miR-337-3p, rno-miR-484, rno-miR-141-3p, rno-miR-425-5p, rno-miR-150-5p, rno-miR-194-5p,
rno-miR-147, rno-miR-3559-5p, rno-miR-22-5p, rno-miR-328a-5p, rno-miR-125a-5p, rno-miR-483-5p, rno-miR-127-3p, rno-miR-182, rno-miR-224-5p, rno-miR-296-5p, rno-miR-29a-3p, rno-miR-188-5p, rno-miR-93-5p, rno-miR-347, rno-miR-290, rno-miR-30c-2-3p, rno-miR-212-3p, rno-miR-802-5p, rno-miR-205, rno-miR-31a-5p, rno-miR-215, rno-miR-20a-3p, rno-miR-142-3p, rno-miR-532-3p, rno-miR-511-3p,
rno-miR-151-5p, rno-miR-30e-5p, rno-miR-140-5p, rno-miR-3544, rno-miR-186-5p, rno-miR-196a-5p, rno-miR-136-5p, rno-miR-1249, rno-miR-3593-3p, rno-miR-200b-5p, rno-miR-190a-5p, rno-miR-218a-5p, rno-miR-3573-3p, rno-miR-25-3p, rno-miR-497-5p, rno-miR-199a-3p, rno-miR-466b-5p, rno-miR-3584-5p, rno-miR-3562, rno-miR-409a-3p, rno-miR-200a-3p, rno-miR-23b-3p, rno-miR-107-3p, rno-miR-340-5p, rno-miR-345-5p,
rno-let-7b-3p, rno-miR-29b-3p, rno-miR-326-3p, rno-miR-92a-3p, rno-miR-221-3p, rno-let-7d-3p, rno-miR-30c-1-3p, rno-miR-3547, rno-miR-300-3p, rno-miR-132-3p, rno-let-7c-5p, rno-miR-7a-5p, rno-miR-22-3p, rno-miR-450a-5p, rno-miR-135a-5p, rno-miR-3588, rno-miR-194-3p, rno-miR-133b-3p, rno-miR-34a-5p, rno-let-7f-5p, rno-miR-15b-5p, rno-miR-598-3p, rno-miR-99a-5p, rno-miR-200c-3p, rno-miR-505-5p,
rno-miR-362-3p, rno-miR-3564, rno-miR-145-5p, rno-let-7e, rno-miR-28-5p, rno-miR-31a-3p, rno-miR-363-3p, rno-miR-185-5p, rno-miR-345-3p, rno-miR-204-5p, rno-let-7d, rno-miR-214-3p, rno-miR-106b-5p, rno-miR-148b-3p, rno-miR-34c-5p, rno-let-7i, rno-let-7a-5p, rno-miR-466b-3p, rno-miR-20a-5p, rno-miR-34b-5p, rno-miR-27b-3p, rno-miR-3549, rno-miR-3557-3p, rno-miR-30a-3p, rno-miR-1-3p,
rno-miR-26a-5p, rno-miR-365-3p, rno-miR-21-5p, rno-miR-191a-3p, rno-miR-195-5p, rno-miR-142-5p, rno-let-7b, rno-miR-301b-3p, rno-miR-196b-5p, rno-miR-369-5p

microRNA set: Duodenum
